# plasma membrane (part 1 of 4)

Organism: Rattus norvegicus
Source: Gene Ontology annotations
Aspect: cellular component
Further genes annotated only to more specific terms: 640
Evidence codes: EXP inferred from experiment; IBA biological aspect of ancestor; IC inferred by curator; IDA direct assay; IEA electronic annotation; IGI genetic interaction; IMP mutant phenotype; ISO sequence orthology; ISS sequence or structural similarity; NAS non-traceable author statement; TAS traceable author statement

The membrane surrounding a cell that separates the cell from its external environment. It consists of a phospholipid bilayer and associated proteins.

Genes annotated directly (614):
- Abcb11: located in, EXP PMID:15121884; IDA PMID:22262466; IMP PMID:24643070; IEA; 1 more
- Abcb1a: located in, IDA PMID:27335130; IEA; ISO
- Abcc1: is active in, IBA; ISO | located in, EXP PMID:15129170; IEA; ISO
- Abcc3 (ATP binding cassette subfamily C member 3): is active in, IBA | located in, IDA PMID:18698235; ISO
- Abcc6: is active in, IBA | located in, IDA PMID:33058196; IEA; ISO
- Abcg2: is active in, IBA | located in, EXP PMID:15255930; IEA; ISO
- Abhd17a: is active in, IBA | located in, IDA PMID:27307232; IEA; ISO
- Abhd17b: is active in, IBA | located in, EXP PMID:27307232; IEA; ISO
- Ackr1: is active in, IBA; IEA; ISO
- Actn1: is active in, IBA | located in, IDA PMID:21210813; IEA; ISO
- Acvr2a: located in, IEA; ISS; ISO | is active in, ISS; IBA; ISO
- Adcy2: is active in, IBA | located in, EXP PMID:1719547; IDA PMID:18164588; IDA PMID:7761832; IEA; 1 more
- Adcy3: is active in, IBA | located in, IDA PMID:15705663; EXP PMID:1633161; TAS; IEA; 1 more
- Adcy4: is active in, IBA | located in, EXP PMID:1946437; IEA; ISO
- Adcy6: is active in, IBA | located in, EXP PMID:15385642; EXP PMID:17110384; IDA (part of brain) PMID:21986494; EXP PMID:9391159; 3 more
- Adcy8: is active in, IBA; ISO | located in, IDA PMID:11457491; IDA PMID:13680124; IDA PMID:19171672; IDA PMID:21046358; 4 more
- Add3: is active in, IBA | located in, IDA PMID:32029431; IDA PMID:33308016; IEA; ISO
- Adgrf5: is active in, IBA | located in, EXP PMID:10391944; EXP PMID:16882675; IEA; ISO
- Adgrl1: is active in, IBA | located in, EXP PMID:22333914; IEA; ISO
- Adgrl4: is active in, IBA | located in, IDA PMID:11050079; IEA; ISO
- Adora2a: is active in, IBA; ISO | located in, IDA PMID:23994616; IEA; ISO
- Adrb1: is active in, IBA | located in, IDA PMID:12391161; IEA; ISO
- Ager: is active in, IBA | located in, EXP PMID:19910580; IEA; ISO
- Agrn: is active in, IBA | located in, EXP PMID:11161480; IEA; ISO
- Agtr1a: is active in, IBA | located in, IDA PMID:14559250; IDA PMID:19023134; ISS; IEA; 1 more
- Akap5: located in, IDA PMID:22976297; TAS; IEA; ISO
- Akap7: located in, EXP PMID:15037626; IEA
- Akt1: is active in, ISO | located in, EXP PMID:9228007; ISS; IEA; ISO
- Alpi: is active in, IBA | located in, EXP PMID:2155025; IEA
- Amhr2: is active in, IBA | located in, IDA PMID:11376112; IEA; ISO
- Amigo1: located in, NAS PMID:12629050; IEA; ISO
- Amigo2: located in, NAS PMID:12843293; IEA
- Ank3: is active in, IBA | located in, IDA PMID:16525039; IDA PMID:17620337; EXP PMID:21223964; IEA; 1 more
- Anpep: is active in, IBA | located in, EXP PMID:2564389; ISS; IEA; ISO
- Anxa2: is active in, IBA | located in, IDA PMID:23525114; ISO
- Anxa7: located in, IDA PMID:21911013; IEA; ISO
- Aoc3: is active in, IBA | located in, EXP PMID:8520629; EXP PMID:9083076; IEA; ISO; 1 more
- Ap2m1: is active in, IEA; ISO | located in, TAS; ISS; IEA; ISO
- Ap2s1: located in, TAS; ISS; IEA
- Aplnr: is active in, IBA | located in, IDA PMID:11359874; ISS; IEA; ISO
- Aqp1: is active in, IBA | located in, EXP PMID:16133142; IDA PMID:7491270; IDA PMID:7544358; ISO
- Aqp2: is active in, IBA | located in, EXP PMID:7508187; IMP PMID:9321919; ISS; IEA; 1 more
- Aqp3: is active in, IBA | located in, EXP PMID:7517548; EXP PMID:7526388; IEA; ISO
- Aqp4 (aquaporin 4): is active in, IBA | located in, IDA PMID:16325200; EXP PMID:18179769; EXP PMID:19800950; EXP PMID:29055082; 4 more
- Aqp5: is active in, IBA | located in, EXP PMID:7530250; ISS; ISO
- Aqp7: is active in, IBA | located in, EXP PMID:9252401; ISS; IEA; ISO
- Aqp8: is active in, IBA | located in, EXP PMID:11205061; EXP PMID:11278499; EXP PMID:11369592; EXP PMID:15749715; 3 more
- Aqp9: is active in, ISS; IBA; ISO | located in, EXP PMID:9733774; IEA; ISO
- Arl6ip5: is active in, ISO | located in, EXP PMID:11242046; IEA
- Asah2: is active in, IBA | located in, IDA PMID:11328816; IDA PMID:12499379; IDA PMID:15123644; IEA; 1 more
- Asic1: is active in, ISS; IBA; ISO | located in, EXP PMID:11842212; EXP PMID:40712023; EXP PMID:9062189; EXP PMID:9707631; 2 more
- Asic2: is active in, IDA PMID:10842183; IBA; IEA; ISO | located in, EXP PMID:15504740; IEA; ISO
- Asic3: is active in, IDA PMID:10842183; IBA; ISO | located in, EXP PMID:11842212; EXP PMID:15317815; IDA PMID:9261094; IEA; 1 more
- Asic5: is active in, IDA PMID:22735174; IBA; IEA; ISO | located in, EXP PMID:10457052; EXP PMID:27679529; IEA; ISO
- Atf4 (activating transcription factor 4): located in, EXP PMID:10924501; IEA
- Atp1a1: is active in, ISO | located in, IDA PMID:18768923; ISS; IEA; ISO
- Atp2b3: is active in, IBA | located in, EXP PMID:27035656; IEA; ISO
- Atp6v1g3: located in, IDA PMID:17360703; IEA; ISO
- Avpr2 (arginine vasopressin receptor 2): is active in, IBA; ISO | located in, EXP PMID:1534150; IEA; ISO
- Axin1: is active in, IBA | located in, IDA PMID:16815997; IDA PMID:16890161; IEA; ISO
- Bax: located in, IDA PMID:21630211
- Bcar1: colocalizes with, IBA | located in, ISO
- Bfsp1 (beaded filament structural protein 1): located in, EXP PMID:18449355; ISS; IEA; ISO
- Bfsp2: located in, EXP PMID:18449355; IEA
- Bsg: is active in, IBA | located in, IDA PMID:11719518; ISS; IEA; ISO
- C5ar1: is active in, IBA; ISO | located in, EXP PMID:12464600; EXP PMID:9464523; IEA; ISO
- Ca4: is active in, IBA | located in, EXP PMID:1737787; IEA; ISO
- Cacna1c: located in, EXP PMID:15140941; EXP PMID:15170217; ISS; IEA; 1 more
- Cacna1h: located in, EXP PMID:11073957; ISS; IEA; ISO
- Capn10: located in, IDA PMID:15471947
- Capn3: located in, IDA PMID:19144634; ISS; ISO
- Cask: is active in, IBA | located in, EXP PMID:14627983; IEA
- Cass4: colocalizes with, IBA
- Cav1: is active in, ISO | located in, IDA (part of choroid plexus epithelial cell) PMID:16306401; IDA PMID:16358225; IDA PMID:18162583; IEA; 1 more
- Cav2: located in, IDA PMID:18162583; IEA; ISO
- Cav3: located in, IDA PMID:10988290; EXP PMID:24567387; IDA PMID:26497963; IDA PMID:9925767; 2 more
- Cavin1: located in, EXP PMID:11512676; EXP PMID:11702238; EXP PMID:16236245; EXP PMID:18056712; 2 more
- Cavin4: located in, IDA PMID:24567387; ISS; IEA; ISO
- Cd2: located in, EXP PMID:3102667; IEA; ISO
- Cd34: is active in, IBA | located in, IDA (part of metanephric podocyte; part of glomerular capillary endothelial cell; part of kidney cortex peritubular capillary cell; part of glomerular mesangial cell) PMID:18319274; IEA; ISO
- Cd36: located in, EXP PMID:21610069; IEA; ISO
- Cd36l1: located in, EXP PMID:21610069; IEA; ISO
- Cd38: is active in, IBA | located in, EXP PMID:10477767; IEA; ISO
- Cd48: located in, EXP PMID:3181129; IEA; ISO
- Cd63: is active in, IBA | located in, EXP PMID:1634775; ISS; IEA; ISO
- Cdc42: is active in, IBA | located in, IDA PMID:15537656; ISS; IEA; ISO
- Cdc42bpb: located in, EXP PMID:21240187; IEA; ISO
- Cdh2: located in, IDA PMID:18179895; IEA; ISS; ISO
- Cdh23: located in, IEA; ISS
- Cdipt: located in, EXP PMID:3032971; IEA
- Cdk5r1: located in, TAS; ISS; IEA
- Ceacam1: is active in, IBA | located in, IDA PMID:16054098; IDA PMID:19948503; IDA PMID:7518458; EXP PMID:7774714; 5 more
- Cep112: located in, IDA PMID:20417281
- Chp1: is active in, IBA | located in, IDA PMID:21543739; ISS; IEA; ISO
- Chp2: is active in, IBA | located in, IDA PMID:22463919; ISS; IEA; ISO
- Chrm2: is active in, IBA; ISO | located in, IEA; ISS; ISO
- Chrm3: is active in, IBA; ISO | located in, IDA PMID:1527051; IEA; ISO
- Chrna10: is active in, IBA; IEA; ISO | located in, EXP PMID:11248107; EXP PMID:12117536; TAS; IEA
- Chrna3: is active in, IBA; ISO | located in, EXP PMID:19474315; IEA; ISO
- Chrna7: is active in, IBA; ISO | located in, EXP PMID:15927954; IEA; ISO
- Chrna9: is active in, IBA | located in, EXP PMID:10713500; EXP PMID:11248107; EXP PMID:12117536; EXP PMID:7954834; 3 more
- Chrnb2: is active in, IBA | located in, IDA PMID:19474315; ISS; IEA; ISO
- Chrnb4: is active in, IBA; ISO | located in, IDA PMID:19474315; ISS; IEA
- Clcn1 (chloride voltage-gated channel 1): is active in, IBA | located in, EXP PMID:1659664; ISS; IEA; ISO
- Clcn2: is active in, IBA | located in, EXP PMID:12163466; EXP PMID:22405205; ISS; IEA; 1 more
- Clcn3: is active in, IBA | located in, IDA PMID:10915634; IEA; ISO
- Cldn16: is active in, IBA | located in, EXP PMID:15496416; IEA; ISO
- Clec4d: is active in, ISS; ISO | located in, IEA; ISO
- Clec4e: is active in, ISS; ISO | located in, IEA; ISO
- Cnga2 (cyclic nucleotide gated channel subunit alpha 2): is active in, IBA | located in, IDA PMID:26934374; TAS; IEA
- Cnr1: is active in, IBA | located in, IDA PMID:17895407; IEA; ISO
- Cntn1: is active in, IBA | located in, TAS; IEA
- Cntn2: is active in, IBA | located in, IDA PMID:18179895; IEA
- Cobl: is active in, IBA | located in, IDA PMID:21725280; IEA
- Comt: located in, EXP PMID:1765063; IEA; ISO
- Corin: is active in, IBA | located in, IDA PMID:20613715; IEA; ISO
- Cpne7: is active in, IBA | located in, EXP PMID:26175110; IEA; ISO
- Cspg4: is active in, IBA | located in, EXP PMID:15504744; EXP PMID:1906475; IEA; ISO
- Cspg5: located in, EXP PMID:11929867; IEA; ISO
- Ctnnb1: located in, IDA (part of hippocampal neuron) PMID:12610652; EXP PMID:16815997; ISS; IEA; 1 more
- Cttn: is active in, IBA | located in, EXP PMID:12612086; EXP PMID:19995918; EXP PMID:21210813; IEA; 1 more
- Cubn: is active in, IBA | located in, EXP PMID:29402915; IEA; ISO
- Cx3cl1: is active in, ISS | located in, ISS; IEA; ISO
- Dbnl: located in, EXP PMID:23223303; IEA; ISO
- Dear: located in, EXP PMID:9508787; ISS; IEA
- Dgkb: is active in, IBA | located in, TAS PMID:11719522; IEA; ISO
- Dio1: located in, EXP PMID:11089566; IEA
- Dlg1: located in, EXP PMID:19213956; TAS; IEA; ISO
- Dlg2: located in, EXP PMID:10779526; IEA; ISO
- Dlg4: colocalizes with, IDA PMID:20847060 | located in, EXP PMID:10629226; EXP PMID:14642282; EXP PMID:9115257; TAS; 2 more
- Dlgap1: located in, TAS; IEA
- Dll1: is active in, IBA | located in, TAS; ISO
- Dnm2: is active in, IBA | located in, EXP PMID:9725914; TAS; IEA
- Doc2b: located in, IDA PMID:18596155; IEA; ISO
- Dpp10: is active in, IBA | located in, EXP PMID:16123112; ISS; IEA; ISO
- Dpp6: is active in, IBA | located in, EXP PMID:12575952; IEA; ISO
- Drd1: is active in, IBA | located in, EXP PMID:11331877; IDA PMID:18424554; IEA; ISO
- Drd4: is active in, IBA | located in, EXP PMID:10832611; IDA PMID:12133912; IEA; ISS; 1 more
- Drp2: is active in, IBA | located in, EXP PMID:11430802; IEA; ISO
- Dspp: located in, IDA PMID:23525114
- Efna5: is active in, ISS; IBA; ISO | located in, IEA
- Ehd2 (EH-domain containing 2): is active in, IBA | located in, EXP PMID:14676205; ISS; IEA; ISO
- Emb: is active in, IBA | located in, IDA PMID:15917240; EXP PMID:20695846; EXP PMID:9169423; IEA
- Emp2: colocalizes with, ISS | is active in, IBA | located in, ISS; IEA; ISO
- Eno1 (enolase 1): located in, IDA (part of neuron; part of neocortex) PMID:7964722; IEA; ISO
- Enpp1: is active in, IBA; ISO | located in, IDA PMID:19474315; ISS; IEA; ISO
- Enpp3: is active in, ISS; ISO | located in, EXP PMID:7730366; IEA; ISO
- Enpp5: is active in, IBA | located in, IDA PMID:12927778
- Enpp7: is active in, IBA | located in, EXP PMID:15205117; ISS; IEA; ISO
- Entpd2 (ectonucleoside triphosphate diphosphohydrolase 2): is active in, IBA | located in, EXP PMID:15362980; IEA; ISO
- Entpd6 (ectonucleoside triphosphate diphosphohydrolase 6): located in, EXP PMID:11042118; IEA; ISO
- Entpd8: is active in, IBA | located in, EXP PMID:17095758; IEA
- Epha4: is active in, IBA | located in, IDA PMID:17143272; IEA; ISO
- Epha5: is active in, IBA; ISO | located in, EXP PMID:20824214; IDA PMID:7748564; IEA; ISS; 1 more
- Epn1: is active in, IBA | located in, IDA (part of postsynaptic membrane; part of hippocampal neuron; part of presynaptic membrane; part of hippocampal neuron) PMID:16320245; IEA
- Erbb2: is active in, IBA; ISO | located in, TAS; ISS; IEA; ISO
- Erbb4: is active in, IDA PMID:26027736; IBA; ISO | located in, IDA PMID:26027736; TAS; IEA; ISO
- F2r: is active in, IBA | located in, IDA PMID:15145074; IEA; ISO
- Fam168b: located in, EXP PMID:22771904; IEA; ISO
- Faslg: located in, IDA PMID:21630211; IEA; ISO
- Fat1 (FAT atypical cadherin 1): is active in, ISO | located in, IDA PMID:24445059; IEA; ISO
- Fcgrt: located in, EXP PMID:2911353; IEA
- Fgfr1: is active in, IBA | located in, EXP PMID:15117958; ISS; IEA; ISO
- Flrt3: located in, IDA PMID:15485775; EXP PMID:22405201; IEA; ISO
- Fndc1: located in, IDA PMID:19723622
- Fpr1: is active in, IBA | located in, IDA (part of astrocyte; part of microglial cell) PMID:20141570; IEA; ISO
- Frs3: located in, TAS; IEA
- Fut2: located in, IDA PMID:78984
- Fxyd7: located in, IDA PMID:12093728; IDA PMID:22535957; IEA; ISO
- Fzd1: is active in, IBA | located in, IDA PMID:14688793; TAS; ISS; IEA; 1 more
- Fzd2: is active in, IBA | located in, IDA PMID:14688793; TAS; IEA; ISO
- Fzd5: is active in, IBA | located in, EXP PMID:20530549; ISS; IEA; ISO
- Fzd9: located in, EXP PMID:12138115; IEA; ISO
- Gabbr1: located in, EXP PMID:10457184; EXP PMID:14718537; IDA PMID:15304491; EXP PMID:9069281; 4 more
- Gabbr2: located in, EXP PMID:9872315; EXP PMID:9872317; ISS; IEA; 1 more
- Gabra1: is active in, IBA | located in, EXP PMID:1376242; EXP PMID:18281286; EXP PMID:2540033; EXP PMID:9464994; 3 more
- Gabra6: is active in, IBA | located in, IDA PMID:9464994; IEA
- Gabrb1: is active in, IBA | located in, IMP PMID:2540033; ISS; IEA; ISO
- Gabrb2: is active in, IBA | located in, IMP PMID:18281286; IDA PMID:9464994; TAS; IEA; 1 more
- Gabrb3: is active in, IBA | located in, IDA PMID:15474980; IDA PMID:20417281; EXP PMID:2540033; EXP PMID:2548852; 5 more
- Gabrd: is active in, IBA | located in, IDA PMID:9464994; IEA
- Gabrg2: is active in, IBA | located in, EXP PMID:2561970; IDA PMID:9464994; TAS; ISS; 2 more
- Gabrp: is active in, IBA | located in, IDA PMID:17003036; IEA
- Gapvd1: located in, EXP PMID:29959197; IEA; ISO
- Gas2l2: colocalizes with, IDA PMID:23994616; IEA | located in, IEA; ISO
- Gde1: is active in, IBA | located in, EXP PMID:12576545; ISS; IEA; ISO
- Gfra1: located in, EXP PMID:23333276; TAS; IEA
- Gfra4: is active in, ISO | located in, EXP PMID:10958791; IEA
- Ggt5: is active in, IBA | located in, IEA; ISO | part of, ISS
- Ghsr: is active in, IBA; IEA; ISO | located in, TAS; IEA
- Gja1: located in, TAS PMID:15709751; IMP (part of regular ventricular cardiac myocyte) PMID:17673670; IDA PMID:18162583; TAS; 2 more
- Gja3: located in, EXP PMID:1659572; ISS; IEA; ISO
- Gldn: located in, EXP PMID:16039564; IEA; ISO
- Glp1r: is active in, IBA; ISO | located in, EXP PMID:1326760; IDA PMID:21046358; EXP PMID:7813606; TAS; 2 more
- Glra1: is active in, IBA | located in, EXP PMID:11981023; EXP PMID:1716350; EXP PMID:2483325; EXP PMID:3037383; 4 more
- Glra2: is active in, IBA | located in, EXP PMID:2176511; IEA; ISO
- Glra3: is active in, IBA | located in, EXP PMID:15131310; EXP PMID:19723286; EXP PMID:23613537; EXP PMID:23834509; 5 more
- Glrb: is active in, IBA | located in, EXP PMID:14551753; EXP PMID:15574743; EXP PMID:22592841; EXP PMID:8581315; 4 more
- Gna11: is active in, ISO | located in, ISS; IEA
- Gnai1: is active in, ISO | located in, EXP PMID:17635935; EXP PMID:21158412; TAS; IEA; 1 more
- Gnai2 (G protein subunit alpha i2): located in, IDA PMID:16870394; TAS; ISS; IEA; 1 more
- Gnai3: located in, IDA PMID:11387333; TAS; IEA; ISO
- Gnaq: is active in, IEA; ISO | located in, IEA; ISS; ISO
- Gnas: is active in, ISO | located in, EXP PMID:10931823; IEA; ISO
- Gnaz: is active in, IEA; ISO | located in, TAS
- Gnb1: located in, TAS; ISO
- Golph3: located in, IDA PMID:16236792; IEA
- Gp2: located in, EXP PMID:1999417; EXP PMID:6479170; IEA; ISO
- Gpc3: is active in, IBA | located in, IDA PMID:7487896; IEA; ISO
- Gper1: is active in, IBA | located in, IDA PMID:22919059; ISO
- Gphn: located in, EXP PMID:12684523; IEA
- Gpm6a: is active in, IBA | located in, IDA PMID:16286650; IDA PMID:21426347; IEA; ISO
- Gpr171: is active in, IBA; IEA; ISO | located in, IDA PMID:24043826; IEA; ISO
- Gpr22: is active in, IBA | located in, IDA PMID:18539757; IEA
- Gpr88: is active in, IBA | located in, IDA PMID:26918661; IEA; ISO
- Gprc6a: is active in, IBA; IEA; ISO | located in, IDA PMID:17478059; IEA
- Gria1: is active in, IBA | located in, IDA (part of hippocampal formation) PMID:27881773; TAS; ISS; IEA; 1 more
- Gria2: is active in, IBA | located in, IDA PMID:21846932; TAS; ISS; IEA; 1 more
- Gria4 (glutamate ionotropic receptor AMPA type subunit 4): is active in, IBA | located in, EXP PMID:12574408; IDA PMID:12603841; IEA
- Grik2: is active in, IBA | located in, EXP PMID:17486098; IDA PMID:22509486; IDA PMID:8163463; IDA PMID:9808460; 2 more
- Grik5: colocalizes with, IDA PMID:22509486 | is active in, IBA | located in, EXP PMID:1373632; IEA; ISO
- Grin1: is active in, IBA | located in, IDA PMID:1350383; IDA PMID:1388270; EXP PMID:15996549; IDA PMID:18177891; 14 more
- Grin2a: is active in, IBA | located in, EXP PMID:11160393; EXP PMID:1350383; EXP PMID:14602821; EXP PMID:16281028; 12 more
- Grin2b: is active in, IBA | located in, EXP PMID:1350383; EXP PMID:19910922; EXP PMID:21677647; IDA PMID:24876489; 8 more
- Grin2c: is active in, IBA | located in, EXP PMID:1350383; NAS PMID:18184566; EXP PMID:28126851; EXP PMID:8428958; 3 more
- Grin2d: is active in, IBA | located in, EXP PMID:21522138; IDA PMID:23625947; EXP PMID:7512349; TAS; 2 more
- Grin3a: is active in, IBA | located in, EXP PMID:11160393; EXP PMID:11588171; TAS; IEA
- Grip2: located in, IDA PMID:11978826; IEA
- Grm2: is active in, IBA; IEA; ISO | located in, TAS PMID:15993439; IEA
- Grm8: is active in, IBA | located in, IDA PMID:16045496; IEA
- Grpr: is active in, IBA | located in, EXP PMID:8391296; ISS; IEA; ISO
- Gucy2d: is active in, IBA | located in, IDA PMID:18178149
- Gucy2f: is active in, IBA | located in, IDA PMID:7831337
- Hcn1: located in, EXP PMID:11675786; ISS; IEA; ISO
- Hcn2: located in, EXP PMID:21796099; ISS; IEA; ISO
- Hcn4: located in, EXP PMID:11675786; ISS; IEA; ISO
- Hcst: is active in, IBA; IEA; ISO
- Hmgb1: located in, EXP PMID:1885601; EXP PMID:2461949; IEA; ISO
- Homer2: is active in, IBA | located in, IDA PMID:17584991; IEA
- Hras: is active in, IBA | located in, IDA PMID:19878719; TAS; IEA; ISO
- Hrh1: is active in, IBA; ISO | located in, EXP PMID:7678492; ISS; IEA; ISO
- Htr1a: is active in, IBA | located in, EXP PMID:2156831; IEA; ISS; ISO
- Htr1b: is active in, IBA; ISO | located in, EXP PMID:1836757; IEA; ISS; ISO
- Htr1d: is active in, IBA | located in, EXP PMID:19912901; EXP PMID:8978753; IEA; ISS; 1 more
- Htr1f: is active in, IBA | located in, EXP PMID:8384716; IEA; ISS; ISO
- Htr2a (5-hydroxytryptamine receptor 2A): is active in, IBA | located in, EXP PMID:11960784; IDA PMID:19362128; EXP PMID:2300586; EXP PMID:2854054; 2 more
- Htr2b (5-hydroxytryptamine receptor 2B): is active in, IBA | located in, EXP PMID:1331748; EXP PMID:1505525; IDA PMID:19023134; EXP PMID:22525520; 3 more
- Htr2c: is active in, IBA | located in, EXP PMID:3399891; IEA; ISS; ISO
- Htr4: is active in, ISS; IBA; ISO | located in, IEA; ISS
- Htr5a (5-hydroxytryptamine receptor 5A): is active in, ISS; IBA; IEA; ISO | located in, IEA; ISS
- Htr5b: is active in, ISS; IBA | located in, IEA; ISS
- Htr7: is active in, ISS; IBA; ISO | located in, ISS; IEA; ISO
- Hyal2: located in, IDA PMID:21740893; ISS; IEA; ISO
- Ide: located in, EXP PMID:10684867; IEA; ISO
- Ifitm5: is active in, IBA | located in, IDA PMID:18442316; IEA; ISO
- Il13ra2: is active in, ISO | located in, ISS; IEA
- Il7r: is active in, IEA; ISO | located in, ISO
- Inpp5e: located in, EXP PMID:10405344; IEA
- Itpripl1 (ITPRIP like 1): is active in, ISO | located in, ISS; IEA
- Izumo1: is active in, IBA; IEA; ISO | located in, IDA PMID:37951137; ISS; IEA; ISO
- Izumo1r: is active in, IBA; IEA; ISO | located in, IDA PMID:37951137; IEA; ISO
- Jag2: located in, ISO; ISS PMID:10910909
- Kcna1: located in, EXP PMID:12114518; EXP PMID:12681381; EXP PMID:17855588; IDA PMID:22206926; 7 more
- Kcna2: located in, EXP PMID:10896669; EXP PMID:12151401; EXP PMID:14713306; EXP PMID:15618540; 15 more
- Kcna3: located in, IDA PMID:18218624; IDA PMID:19773357; IMP PMID:2555158; IDA PMID:27802162; 3 more
- Kcna4: located in, EXP PMID:10896669; EXP PMID:2348860; EXP PMID:2384173; IMP PMID:2555158; 2 more
- Kcna5: located in, IMP PMID:15618540; EXP PMID:2361015; ISS; IEA; 1 more
- Kcna6: located in, IMP PMID:15618540; EXP PMID:1993474; IEA; ISO
- Kcnab1: located in, EXP PMID:16504945; IEA; ISO
- Kcnab2: located in, EXP PMID:23318870; IEA
- Kcnb1: located in, EXP PMID:10024359; EXP PMID:10414968; EXP PMID:10618149; EXP PMID:10719893; 55 more
- Kcnb2: located in, EXP PMID:10719893; EXP PMID:1550672; EXP PMID:20202934; IDA PMID:9305895; 2 more
- Kcnc1: located in, EXP PMID:10482766; EXP PMID:14679187; EXP PMID:24161696; IEA; 1 more
- Kcnc2: located in, EXP PMID:10414968; EXP PMID:10482766; IDA PMID:11281123; EXP PMID:14679187; 4 more
- Kcnc3: located in, EXP PMID:1381835; ISS; IEA; ISO
- Kcnd2: located in, EXP PMID:10676964; EXP PMID:10860776; EXP PMID:11102480; EXP PMID:11847232; 28 more
- Kcnd3: located in, EXP PMID:12006572; EXP PMID:19213956; IEA; ISO
- Kcne1: located in, EXP PMID:14679187; IDA PMID:19219384; IEA; ISO
- Kcne2: located in, EXP PMID:14679187; IDA PMID:19219384; IEA; ISO
- Kcne3: located in, IDA PMID:12954870; EXP PMID:14679187; IEA
- Kcnh1: is active in, IBA | located in, EXP PMID:24495567; IDA PMID:27516594; EXP PMID:7925287; EXP PMID:9400421; 3 more
- Kcnip1: located in, EXP PMID:14980206; EXP PMID:15356203; IEA; ISO
- Kcnip2: located in, EXP PMID:11263977; EXP PMID:12006572; IDA PMID:16820361; EXP PMID:24793047; 1 more
- Kcnip3: located in, EXP PMID:16123112; IEA; ISO
- Kcnip4: located in, IDA PMID:24811166; IEA; ISO
- Kcnj12: is active in, IBA | located in, EXP PMID:21209095; IEA; ISO
- Kcnj15: is active in, IBA | located in, EXP PMID:11804844; IEA
- Kcnj2: is active in, IBA | located in, EXP PMID:21209095; IEA; ISO
- Kcnj4: is active in, IBA | located in, EXP PMID:14960569; IEA; ISO
- Kcnk1: is active in, IBA | located in, EXP PMID:17452494; IMP PMID:19571146; EXP PMID:22948150; ISS; 2 more
- Kcnk13: is active in, IBA | located in, IDA PMID:11060316; IEA; ISO
- Kcnk2: is active in, IBA | located in, IMP PMID:19571146; EXP PMID:24196565; IEA; ISO
- Kcnk4: is active in, IBA | located in, EXP PMID:11374070; IDA PMID:15677687; IEA; ISO
- Kcnn3: is active in, IBA | located in, EXP PMID:11245600; EXP PMID:14559917; IEA; ISO
- Kcnq2: located in, IDA PMID:11038262; IDA PMID:11230508; IEA; ISO
- Kcnq3: located in, IDA PMID:9836639; IEA; ISO
- Kcnt1: is active in, IBA | located in, IDA PMID:12442315; EXP PMID:16045448; EXP PMID:36898835; IEA; 1 more
- Kcnt2: is active in, IBA | located in, IC PMID:14684870; EXP PMID:19403831; ISS; IEA; 1 more
- Klre1: is active in, IBA | located in, EXP PMID:12782717; EXP PMID:18713988; IEA; ISO
- Klri1: is active in, IBA | located in, IDA PMID:15650876; IEA
- Klri2: is active in, IBA | located in, IDA PMID:15650876; EXP PMID:18713988; IEA
- Krt19: located in, ISO | part of, IEA
- L1cam: is active in, IBA; ISO | located in, TAS; ISS; IEA; ISO
- Lag3 (lymphocyte activating 3): is active in, ISS; IBA; IEA; ISO | located in, ISS; IEA; ISO
- Lmbrd1: located in, ISS; IEA; ISO | part of, ISS
- Lnpep: is active in, IBA | located in, IDA (part of hippocampal formation) PMID:27881773; IEA; ISO
- LOC134485274: located in, IEA | is active in, IBA
- LOC134486712: located in, EXP PMID:21610069; IEA; ISO
- Lrfn3: located in, EXP PMID:18227064; IEA
- Lrp1 (LDL receptor related protein 1): is active in, IBA | located in, NAS PMID:26005850; ISS; IEA; ISO
- Lrp2: is active in, IBA | located in, IDA (part of choroid plexus epithelial cell) PMID:17324488; ISO
- Lrrc8c: is active in, IBA | located in, EXP PMID:28833202; ISS; IEA; ISO
- Lrrc8d: is active in, IBA | located in, EXP PMID:28833202; ISS; IEA; ISO
- Lrrc8e: is active in, IBA | located in, EXP PMID:28833202; ISS; IEA; ISO
- Lypd6: located in, EXP PMID:27344019; IEA; ISO
- Maf1: located in, IDA PMID:20417281
- Mag: is active in, IBA | located in, EXP PMID:16998591; EXP PMID:19367338; EXP PMID:8995428; IMP PMID:9298990; 3 more
- Mapk1: located in, IDA PMID:24567387
- Mapk3: located in, IDA PMID:24567387
- Marcks: is active in, IBA | located in, EXP PMID:24662485; IEA; ISO
- Marco: located in, IDA (part of astrocyte; part of microglial cell) PMID:20141570; ISO
- Mark2: located in, EXP PMID:14741102; ISS; IEA; ISO
- Mdga1: located in, IDA PMID:15019943; IEA; ISO
- Minpp1: is active in, ISS; ISO | located in, ISS; IEA
- Mlc1: is active in, IBA | located in, IDA (part of brain) PMID:19931615; IEA; ISO

Identifier: GO:0005886
Synonyms: cell membrane; cellular membrane; cytoplasmic membrane; plasmalemma
Parent terms: is a membrane; part of cell periphery
Child terms with annotated genes: cornified envelope (53); immunological synapse (52); phagocytic cup (31); external side of plasma membrane (425); cytoplasmic side of plasma membrane (178); lateral plasma membrane (88); extrinsic component of plasma membrane (122); leading edge membrane (197); cell trailing edge membrane (2); growth cone membrane (9); sarcolemma (187); cell body membrane (40); tetraspanin-enriched microdomain (10); sperm plasma membrane (19); plasma membrane region (1543); plasma membrane protein complex (615); apical plasma membrane urothelial plaque (4)
